GeneRIF Biological Term Annotations
Organism: Homo sapiens
Source: Harmonizome
Statements describing functions of genes distilled from biomedical publications

OCIAD1, OCIAD2 (ociad1; OCIA domain containing 1.  (NCBI Entrez Gene Database, 54940))
APOB, APOBEC1 (rs1349411)
CXCL13, MME, PDCD1 (aitl)
EMCN, GATA2 (endomucin)
CTNNB1, TP53 (suberoyl)
CTLA4, HLA-DRB1, PTPN22 (anticitrulline)
EVL, NEWENTRY, SPTA1, SPTAN1, SPTBN5, UCHL1 (alphaiispectrin)
PLAAT2, LRAT, PLAAT3 (hrasls3)
APP, LRPAP1 (lrp1ldlrmediated)
CTSL, SHH (synteny)
AR, MAPT (taxanesbased)
GFAP, HDAC6 (hdac6p856s)
PATL1, THYN1 (rnarelated)
ADH1B, ADH1C, CYP2E1 (adh1c12)
ANXA1, ANXA2, ANXA3 (annexin3)
UCP2, UCP3 (ucp32)
CREM, IL17A, IL6 (interleukin17a)
ANGPTL3, APOA1, CETP, LCAT (prebeta1hdl)
ABHD5, ANXA2, FOXO1, IL2RA, PIWIL4, XRCC2 (enriches)
APOA1, HDLCQ1 (asssociaed)
ATOH1, POU4F3 (proneuroendocrine)
APOBEC3D, APOBEC3F, APOBEC3G (apobec3de)
ADPRS, GLTP (allalphahelical)
BCAS3, BCAS4, HMOX1, MTA1, SRXN1 (bcas3; breast carcinoma amplified sequence 3.  (NCBI Entrez Gene Database, 54828))
CBLB, LCK, MIR181A1, ZAP70 (lckzap70cblb)
CIB1, ITGA2B (ca2cib1)
CSGALNACT1, HAPLN1 (csgalnact1; chondroitin sulfate N-acetylgalactosaminyltransferase 1.  (NCBI Entrez Gene Database, 55790))
CYP1A1, CYP1A2, FTO, SULT1A1 (geneand)
CDKN1A, RUNX1 (aml1positive)
GJA1, NEWENTRY (cip85)
